Disease: SHOX-related short stature
Species: Danio rerio
Database: Alliance of Genome Resources disease annotations
Description: A bone development disease characterized by height below the third percentile for chronological age that has material basis in mutation in the SHOX gene or the SHOXY gene on chromosomes Xp22.33 and Yp11.2, respectively.
Identifier: DOID:0112120
Synonyms: idiopathic familial short stature; ISS
Parent terms: is a monogenic disease; is a bone development disease; is a Growth Disorders
Evidence codes: IEA electronic annotation

Associated genes (1):
- shox (shox homeobox): implicated via orthology, IEA based on SHOX (Hsa)
